# Mesenchymal cell, Blood, Esophageal Squamous Cell Carcinoma

Organism: Homo sapiens
Source: CellMarker 2.0
Tissue: Blood
Condition: Esophageal Squamous Cell Carcinoma

Marker genes (1):
- VIM (vimentin): experiment (PMID 34921160)

Cell Ontology: CL:0008019
Papers: Integrated single-cell transcriptome analysis reveals heterogeneity of esophageal squamous cell carcinoma microenvironment. Nature communications 2021 (PMID 34921160)
